androstan-3-alpha,17-beta-diol dehydrogenase (NAD+) activity
Caenorhabditis elegans, Gene Ontology annotations

Catalysis of the reaction: NAD+ + androstan-3-alpha,17-beta-diol = 17-beta-hydroxyandrostan-3-one + NADH + H+.

Identifier: GO:0047044
Parent terms: is a steroid dehydrogenase activity, acting on the CH-OH group of donors, NAD or NADP as acceptor
Aspect: molecular function
Evidence codes: IEA electronic annotation

Genes annotated directly (1):
- ard-1 (3-hydroxyacyl-CoA dehydrogenase;3-hydroxyacyl-CoA dehydrogenase type-2): enables, IEA
